# salivary gland imaginal ring

Organism: Drosophila melanogaster
Source: FlyBase phenotype annotations (phenotypic class, or the anatomical structure affected)

Ring of imaginal cells situated where the larval salivary glands join the salivary ducts, from which the adult salivary glands develop.

Genes whose perturbation gives this phenotype (12):
- Raf (Raf oncogene): Raf<6> PMID:3926563; Raf<7> (rescuable maternal effect) PMID:3926563; Raf<5> PMID:3926563
- dsl (diskless): dsl<m137> (larval stage) PMID:6813163; dsl<k43> (larval stage) PMID:6813163; dsl<e20> (larval stage) PMID:6813163; 1 more
- l(2)gd1 (lethal (2) giant discs 1): l(2)gd1<1> PMID:9335602
- Oda (Ornithine decarboxylase antizyme): Oda<lex47> PMID:12072471
- ida (imaginal discs arrested): ida<Δ107> PMID:11870214
- mTor (mechanistic Target of rapamycin): mTor<ΔP> PMID:11069888
- Awh (Arrowhead): Awh<unspecified> PMID:9331336
- Ser (Serrate): Ser<5A29> PMID:12798300; Ser<RX82> PMID:12798300
- N (Notch): N<jigsaw> PMID:23197537
- Scr (Sex combs reduced): Scr<hs.PP> PMID:9362475
- eyg (eyegone): eyg<C53> PMID:9753671
- RecQ4 (RecQ4 helicase): RecQ4<19> PMID:18755177

Identifier: FBbt:00001835
Parent terms: is a imaginal ring; is a ventral ectoderm derivative; part of embryonic/larval salivary gland
